TG(18:3(6Z,9Z,12Z)/22:6(4Z,7Z,10Z,13Z,16Z,19Z)/20:4(8Z,11Z,14Z,17Z))
Homo sapiens, Harmonizome dataset HMDB Metabolites of Enzymes

Link: http://www.hmdb.ca/metabolites/HMDB53246
Set type: metabolite
Association: protein-metabolite associations by manual literature curation
Measurement: association by literature curation

Genes (34):
- MOGAT1 (monoacylglycerol O-acyltransferase 1)
- CPT2 (carnitine palmitoyltransferase 2)
- PNPLA3 (patatin like domain 3, 1-acylglycerol-3-phosphate O-acyltransferase)
- APOA1 (apolipoprotein A1)
- APOB (apolipoprotein B)
- CES1 (carboxylesterase 1)
- LPL (lipoprotein lipase)
- CD36 (CD36 molecule (CD36 blood group))
- MOGAT3 (monoacylglycerol O-acyltransferase 3)
- MOGAT2 (monoacylglycerol O-acyltransferase 2)
- APOA5 (apolipoprotein A5)
- LIPA (lipase A, lysosomal acid type)
- LIPG (lipase G, endothelial type)
- DGAT1 (diacylglycerol O-acyltransferase 1)
- CETP (cholesteryl ester transfer protein)
- APOC3 (apolipoprotein C3)
- MTTP (microsomal triglyceride transfer protein)
- APOA4 (apolipoprotein A4)
- PNLIP (pancreatic lipase)
- PNLIPRP1 (pancreatic lipase related protein 1)
- LIPF (lipase F, gastric type)
- CPT1B (carnitine palmitoyltransferase 1B)
- LIPC (lipase C, hepatic type)
- PLB1 (phospholipase B1)
- MGLL (monoglyceride lipase)
- APOE (apolipoprotein E)
- PNPLA4 (patatin like domain 4, phospholipase and triacylglycerol lipase)
- CPT1A (carnitine palmitoyltransferase 1A)
- DGAT2 (diacylglycerol O-acyltransferase 2)
- P4HB (prolyl 4-hydroxylase subunit beta)
- LIPE (lipase E, hormone sensitive type)
- CEL (carboxyl ester lipase)
- SLC27A1 (solute carrier family 27 member 1)
- PNLIPRP2 (pancreatic lipase related protein 2 (gene/pseudogene))
